Organism: Mus musculus
Source: miEAA, miRWalk GO mature

microRNAs (3):
mmu-miR-16-5p mmu-miR-101a-3p mmu-miR-199a-3p

microRNA set: GO0032227 negative regulation of synaptic transmission dopaminergic
